Pathway: altered Hedgehog signaling pathway
Species: Homo sapiens
Database: Rat Genome Database Pathway Ontology annotations
Description: A Hedgehog signaling pathway that deviates from what its normal course should be. Aberrant Hedgehog signaling pathway has been involved in a number of human cancers.
Identifier: PW:0000321
Parent terms: is a Hedgehog signaling pathway; is a altered signaling pathway pertinent to development
Evidence codes: IMP mutant phenotype; ISO sequence orthology; TAS traceable author statement

Genes annotated directly (7):
- BOC (BOC cell adhesion associated, oncogene regulated): TAS PMID:18772397
- DHH (desert hedgehog signaling molecule): ISO PMID:11118005
- GLI1 (GLI family zinc finger 1): TAS PMID:18772397; TAS PMID:21186299
- GLI3 (GLI family zinc finger 3): TAS PMID:18772397
- LRP2 (LDL receptor related protein 2): TAS PMID:18772397
- SHH (sonic hedgehog signaling molecule): TAS PMID:19506583
- SMO (smoothened, frizzled class receptor): IMP PMID:9422511
